Organism: Danio rerio
Source: FishEnrichr library Phenotype GeneRIF Predicted zscore
Set type: genes predicted for the term from their co-expression with genes already linked to it

Genes (121):
- cd36 (CD36 molecule (CD36 blood group))
- cdt1 (chromatin licensing and DNA replication factor 1)
- foxd3 (forkhead box D3)
- snw1 (SNW domain containing 1)
- ftr82 (finTRIM family, member 82)
- ruvbl1 (RuvB-like AAA ATPase 1)
- cdc25b (cell division cycle 25B)
- etv5b (ETS variant transcription factor 5b)
- nog1 (noggin 1)
- lfng (LFNG O-fucosylpeptide 3-beta-N-acetylglucosaminyltransferase)
- ddx27 (DEAD-box helicase 27)
- has2 (hyaluronan synthase 2)
- arf1 (ARF GTPase 1)
- her1 (hairy-related 1)
- asb11 (ankyrin repeat and SOCS box containing 11)
- olig4 (oligodendrocyte transcription factor 4)
- dvl2 (dishevelled segment polarity protein 2)
- snai1a (snail family zinc finger 1a)
- fabp1b.1 (fatty acid binding protein 1b, tandem duplicate 1)
- pou5f3 (POU domain, class 5, transcription factor 3)
- dkc1 (dyskerin pseudouridine synthase 1)
- cdx4 (caudal type homeobox 4)
- nipblb (NIPBL cohesin loading factor b)
- cdkn1ca (cyclin dependent kinase inhibitor 1Ca)
- rac1a (Rac family small GTPase 1a)
- her7 (hairy and enhancer of split related-7)
- her8a (hairy-related 8a)
- brd2a (bromodomain containing 2a)
- msgn1 (mesogenin 1)
- fbl (fibrillarin rRNA 2'-O-methyltransferase)
- grhl3 (grainyhead like transcription factor 3)
- mttp (microsomal triglyceride transfer protein)
- slc34a2a (solute carrier family 34 member 2a)
- vox (ventral homeobox)
- lft1 (lefty1)
- vrtn (vertebrae development associated)
- psenen (presenilin enhancer, gamma-secretase subunit)
- sfrp1a (secreted frizzled-related protein 1a)
- tm4sf4 (transmembrane 4 L six family member 4)
- hspb1 (heat shock protein family B (small) member 1)
- ddx39ab (DExD-box helicase 39Ab)
- aplnrb (apelin receptor b)
- hcfc1a (host cell factor C1a)
- sall4 (spalt-like transcription factor 4)
- bmp2b (bone morphogenetic protein 2b)
- ssrp1a (structure specific recognition protein 1a)
- ror2 (receptor tyrosine kinase-like orphan receptor 2)
- snu13b (SNU13 homolog, small nuclear ribonucleoprotein b (U4/U6.U5))
- wnt11 (wingless-type MMTV integration site family, member 11)
- ncaph (non-SMC condensin I complex, subunit H)
- apela (apelin receptor early endogenous ligand)
- prim1 (DNA primase subunit 1)
- sox11b (SRY-box transcription factor 11b)
- her11 (hairy-related 11)
- hes6 (hes family bHLH transcription factor 6)
- foxi1 (forkhead box i1)
- hdac1 (histone deacetylase 1)
- gpc4 (glypican 4)
- sae1 (SUMO1 activating enzyme subunit 1)
- bms1 (BMS1 ribosome biogenesis factor)
- dpy30 (dpy-30 histone methyltransferase complex regulatory subunit)
- mych (myelocytomatosis oncogene homolog)
- ezh2 (enhancer of zeste 2 polycomb repressive complex 2 subunit)
- ruvbl2 (RuvB-like AAA ATPase 2)
- gsc (goosecoid)
- akap12b (A-kinase anchoring protein 12b)
- elavl1a (ELAV like RNA binding protein 1a)
- cxcr4a (C-X-C motif chemokine receptor 4a)
- kri1 (KRI1 homolog)
- racgap1 (Rac GTPase activating protein 1)
- tp53 (tumor protein p53)
- dhx16 (DEAH-box helicase 16)
- slc43a1a (solute carrier family 43 member 1a)
- nxt2 (nuclear transport factor 2-like export factor 2)
- ctcf (CCCTC-binding factor (zinc finger protein))
- foxa3 (forkhead box A3)
- gspt1l (G1 to S phase transition 1, like)
- gar1 (GAR1 ribonucleoprotein)
- fzd7b (frizzled class receptor 7b)
- metap2b (methionyl aminopeptidase 2b)
- tbx16 (T-box transcription factor 16)
- pnn (pinin, desmosome associated protein)
- klf17 (KLF transcription factor 17)
- nop10 (NOP10 ribonucleoprotein homolog (yeast))
- tbxta (T-box transcription factor Ta)
- cnot8 (CCR4-NOT transcription complex, subunit 8)
- sox3 (SRY-box transcription factor 3)
- ccnd1 (cyclin D1)
- noto (notochord homeobox)
- cfdp1 (chromatin remodeling protein CFDP1)
- stm (starmaker)
- gdf3 (growth differentiation factor 3)
- esco2 (establishment of sister chromatid cohesion N-acetyltransferase 2)
- pbx4 (pre-B-cell leukemia transcription factor 4)
- vgll4l (vestigial like 4 like)
- selenoh (selenoprotein H)
- arf5 (ADP-ribosylation factor 5)
- etv4 (ETS variant transcription factor 4)
- ttk (ttk protein kinase)
- smad5 (SMAD family member 5)
- sox11a (SRY-box transcription factor 11a)
- cdc6 (cell division cycle 6 homolog (S. cerevisiae))
- cyp26a1 (cytochrome P450 family 26 subfamily A member 1)
- smo (smoothened, frizzled class receptor)
- nucleolin (nucleolin multifunctional protein)
- irx7 (iroquois homeobox 7)
- dld (deltaD)
- rbmx (RNA binding motif protein X-linked)
- gata2a (GATA binding protein 2a)
- mapk14a (mitogen-activated protein kinase 14a)
- id1 (inhibitor of DNA binding 1, HLH protein)
- gata6 (GATA binding protein 6)
- smarca4a (SWI/SNF related BAF chromatin remodeling complex subunit ATPase 4a)
- gbx1 (gastrulation brain homeobox 1)
- fgf8a (fibroblast growth factor 8a)
- vangl2 (VANGL planar cell polarity protein 2)
- alcamb (activated leukocyte cell adhesion molecule b)
- tdgf1 (teratocarcinoma-derived growth factor 1)
- hes3 (hes family bHLH transcription factor 3)
- ryk (receptor like tyrosine kinase)
- rarab (retinoic acid receptor, alpha b)

Gene list: pancreas primordium
